Gene set: TUB1
Species: Saccharomyces cerevisiae
Database: Enrichr library PPI Hub Proteins
Set type: proteins that physically interact with the named protein or belong to its complex
Resource: http://amp.pharm.mssm.edu/X2K

Genes (254):
AAC3, ACC1, ACO1, ACS2, ADH3, AHA1, ALD2, ALD5, ALG12, APA1, APC5, APE2, APL4, ARO1, ARP1, ARP7, ASP1, ATG3, ATG4, ATP2, ATP3, BET3, BRE1, BRL1, CAF40,
CAR1, CDC16, CDC28, CHC1, CHS2, COG8, COX13, COX9, CPA2, CRD1, CRM1, CTF18, CTP1, CYC3, DBF2, DBP6, DBP8, DED81, DLS1, DNM1, DPM1, DYN3, ECM29, ELO3, EMP24,
ERD2, ERG25, ERV25, ERV29, FPR4, FSF1, FTH1, FUR1, GCD7, GCN1, GEM1, GGC1, GIM3, GIM5, GPI17, GPT2, GSF2, GSH1, HCH1, HMG1, HMG2, HOM2, HRB1, HSP26, HXT4,
ICE2, IDH2, IES3, ILV1, ILV2, ILV3, IXR1, JSN1, KAP104, KAP114, KEL1, KEX1, LAA1, LAC1, LAS21, LAT1, LCB1, LCB2, LSM6, LYS12, MAE1, MAL3, MAM3, MAM33, MBA1,
MCD1, MCM16, MCM4, MCM5, MCM6, MCR1, MDJ1, MED7, MES1, MET18, MET5, MIA40, MIR1, MIS1, MOT1, MPA43, MRD1, MRPL22, MRS4, MSH2, MSN5, MSP1, MTO1, MTR10, MYO3,
MYO4, NAM9, NDA2, NDI1, NIF3, NIP7, NMD4, NMD5, NOG1, NOT5, NPR1, NSG1, NTA1, NTH1, NUP188, NUP192, OLE1, OST1, PAC10, PAH1, PCL6, PET9, PEX13, PHB1, PHB2,
PHO81, PHO86, PHO91, PHR1, PIC2, PIR1, PMR1, POR1, PRI2, PRS3, PSE1, PTM1, PUF4, PWP1, PXL1, PYK2, RAD16, RAD3, RER2, RET2, RFA1, RFC4, RGR1, RPA34, RPL23A,
RPO26, RPS0A, RRP5, RSR1, RVB2, RVS167, SAM1, SAP185, SCS7, SDS24, SEC10, SEC15, SEC16, SEC2, SEC24, SEC5, SEC53, SEC7, SET6, SFB2, SIS1, SIW14, SKN7, SKS1, SLN1,
SLY41, SMC3, SND3, SNL1, SNX41, SPC2, SRP102, SRP54, SSA1, SSA2, SSB1, SSK1, SSM4, SUR2, SWI6, SYS1, TAT1, TDH3, TEA2, TFB3, TIM50, TIP1, TMN3, TOM70, TOM71,
TRP3, TRS20, TSC13, TUB3, TVP18, UBA1, UBP1, UFD4, UPS2, URA7, UTP15, UTP8, VID27, VPH1, VPS1, VPS13, WTM1, YCP4, YDJ1, YEH1, YET1, YHB1, YHM2, YKE2, YKT6,
YMC2, YME2, YML6, ZRC1
